# NuA3b histone acetyltransferase complex

Organism: Candida albicans SC5314
Source: Gene Ontology annotations
Aspect: cellular component
Evidence codes: IBA biological aspect of ancestor

A NuA3 complex that catalyzes the acetylation of Histone H3. In S. cerevisiae, this complex consists of Eaf6p, Nto1p, Sas3p, Taf14p, Pdp3 and associates with H3K4me3 via Pdp3p.

Genes annotated directly (1):
- CAALFM_C304540CA (uncharacterized protein): part of, IBA

Identifier: GO:1990468
Parent terms: is a NuA3 histone acetyltransferase complex
